Organism: Homo sapiens
Source: DisGeNET, curated associations
Class: Neoplastic Process

Associated genes (7):
- FHIT (fragile histidine triad diadenosine triphosphatase): score 0.30; ORPHANET; 0 papers
- OGG1 (8-oxoguanine DNA glycosylase): score 0.30; ORPHANET; 1 papers
- RNF139 (ring finger protein 139): score 0.30; ORPHANET; 0 papers
- HSPBAP1 (HSPB1 associated protein 1): score 0.30; ORPHANET; 1 papers
- SLC49A4 (solute carrier family 49 member 4): score 0.30; ORPHANET; 2 papers
- FLCN (folliculin): score 0.30; ORPHANET; 1 papers
- DIRC3 (disrupted in renal carcinoma 3): score 0.30; ORPHANET; 1 papers

Disease: Hereditary clear cell renal cell carcinoma
UMLS: C1333985
